Organism: Homo sapiens
Source: Harmonizome dataset PFOCR Pathway Figure Associations 2024
Set type: pathway
Association: protein-pathway associations extracted from figures in published literature
Measurement: association by literature curation

Genes (7):
APC, DAAM1, LRP5, RHOA, ROCK2, WNT3A, WNT5A

Gene list: PMC2778684__F1
Canonical and non-canonical Wnt signaling pathways (Pathway Figure Optical Character Recognition, )
Study: PMC2778684
Link: https://pfocr.wikipathways.org/figures/PMC2778684__F1.html
